VAV1 (Homo sapiens): relations recorded in MSigDB transcription factor motif sets

VAV1 has its expression controlled by ELF1; ETS1; ETS2; GABPA; GABPB2; MSX1; MYB; SP1; SPI1.